Relations of Homo sapiens FOLH1B in curated interaction databases, through Pathway Commons

FOLH1B interacts with CCT2 (BioGRID) [PMID 33961781]; CCT3 (BioGRID) [PMID 33961781]; CCT4 (BioGRID) [PMID 33961781]; CCT6A (BioGRID) [PMID 33961781]; CCT6B (BioGRID) [PMID 33961781]; CCT7 (BioGRID) [PMID 33961781]; H3C1 (BioGRID) [PMID 34079125]; H3C10 (BioGRID) [PMID 34079125]; H3C11 (BioGRID) [PMID 34079125]; H3C12 (BioGRID) [PMID 34079125]; H3C2 (BioGRID) [PMID 34079125]; H3C3 (BioGRID) [PMID 34079125]; H3C4 (BioGRID) [PMID 34079125]; H3C6 (BioGRID) [PMID 34079125]; H3C7 (BioGRID) [PMID 34079125]; H3C8 (BioGRID) [PMID 34079125]; HNRNPL (BioGRID) [PMID 28611215]; PRPS1 (BioGRID) [PMID 33961781]; TCP1 (BioGRID) [PMID 33961781].